# endothelial cell-matrix adhesion (GO:0090673)

Organism: Homo sapiens
Source: miEAA, GO Annotations indirect mature

microRNAs (24):
- hsa-miR-183-3p
- hsa-miR-190a-3p
- hsa-miR-223-5p
- hsa-miR-297
- hsa-miR-29a-3p
- hsa-miR-329-3p
- hsa-miR-3609
- hsa-miR-3613-3p
- hsa-miR-362-3p
- hsa-miR-3924
- hsa-miR-3941
- hsa-miR-4789-3p
- hsa-miR-495-3p
- hsa-miR-5011-5p
- hsa-miR-511-3p
- hsa-miR-548ah-5p
- hsa-miR-548az-5p
- hsa-miR-548t-5p
- hsa-miR-567
- hsa-miR-5688
- hsa-miR-603
- hsa-miR-7-1-3p
- hsa-miR-7-2-3p
- hsa-miR-8485
